# PMC6776190 F9

Organism: Homo sapiens
Source: Enrichr library PFOCR Pathways 2023
Set type: genes read from a pathway figure of a published paper
Resource: https://pfocr.wikipathways.org/

Genes (17):
CUL1, SMURF2, SMAD2, E2F4, RBX1-PS, SMAD6, SKP1, BMPR2, SMURF1, TGFBR1, SMAD1, SP1, SMAD3, THBS1, SMAD7, SMAD4, RBX1

Study: PMC6776190
